# CCRT CEM (part 2 of 2)

Organism: Homo sapiens
Source: Harmonizome dataset BioGPS Cell Line Gene Expression Profiles
Set type: cell line
Association: gene-cell line associations by differential expression of gene across cell lines
Measurement: gene expression by microarray

High expression, continued:
SARDH, CCZ1B, AGTR1, CES3, LIPC, GGTLC1, CLEC3B, LGSN, RBM41, MATN4, AOC3, MEOX1, INTS1, ACTA2, TMPRSS15, JAK2, KRTAP1-3, ATP10B, SOX5, ARL14, HSPA1L, MTHFD2L, EDN2, DGKA, HPGDS,
TYK2, PKD1P1, MUC5AC, CCR10, ERO1B, SNX15, DNAJC24, CATSPERG, MAP2K2, MLLT10, MAPRE3, MCM6, PSG7, IL9R, FOLH1B, CHMP1A, GRIN2C, B9D1, TRIOBP, PNKP, CDH4, KRT10, PCSK1, AVPR1A, MED31,
ZNF224, ACOT11, ZNHIT2, DHTKD1, ST3GAL2, SMARCC2, HR, SOX12, SOCS3, CDK2AP2, SUSD5, SENP7, AKT1, RCAN3, NBAS, CCDC51, SMARCA4, WDR62, NCBP1, UFC1, IFITM2, VPS53, MEF2D, PLEKHJ1, TRAF3IP2,
TOE1, FBXW7, AACS, KCNN4, KCNA6, OR7E87P, UNKL, GMEB2, HLA-DMB, CLDN5, ANAPC15, CCL22, DDX60, MIA3, RAB11FIP3, NBEAL2, MAN2A2, CHCHD7, CEP170B, CHRNE, R3HDM1, EML2, FOXO3, AKAP10, DOP1A,
EPM2A, POMP, TPH1, CYFIP2, MTCL2, PFAS, GPRASP1, POLR1E, BBC3, AMBN, SAP30L, CSPP1, SMARCB1, PITX2, TBC1D22B, FTSJ3, GPS1, MZT2B, LSM4, TUBA3D, UBA1, DLG4, GABRQ, FOXJ2, RAB5C,
WIPF1, FKBP2, RARRES2, AFF3, VPS13C, SNHG3, METTL9, LSM3, DDO, PHF21A, CAPN1, PRKACG, CD48, GAPDHS, OR10H1, ARNT, L1TD1, BLTP1, KIF20B, LUC7L, TM7SF3, EXOSC10, VAMP4, WDR6, RNF123,
STAB1, TDRD3, GATA3, MYCNOS, PGS1, AFDN-DT, SNAP29, PHF11, CENPU, BRMS1, RAB1B, ARRB2, METTL3, ESRRA, VPS28, GDI2, PMPCA, SERPIND1, MYO15B, RPLP2, BCL2, COL16A1, IGFBP2, IZUMO4, CSNK1E,
ADCY3, PPP2R5B, AGT, PCYT2, FZD9, HCLS1, SLC44A4, MEOX2, P2RY6, ACSM3, CYP4F11, SYTL2, FGG, SFRP4, RGCC, ENTPD1, CDH19, WFDC1, KIF21B, KRT14, DPY19L2P2, ADA2, CLCN4, PHEX, LGI2,
GABRA5, TENT5C, OVGP1, NKX2-1, MC1R, C5, HAO2, RNASE3, SLC14A1, ZIM2, DDB1, CARD14, PLCL2, SNX27, EPHA7, PNPO, KCTD17, ALOX5, TNFRSF8, DAZAP2, HSF2BP, KCNK12, NKRF, SOCS1, HRH3,
CYP4B1, TAFAZZIN, UBR7, POF1B, PDCD6, CPM, TSC22D4, CCSER2, B3GNT4, NPR2, PTPN18, CRYBA2, PAPPA2, CPNE1, ADGRF1, PTBP3, PIWIL2, GATC, SLC25A20, GRINA, AEBP1, GABRD, SLC18A2, CHD8, ZNF721,
TXLNA, ELOB, SMARCE1, BLTP2, APBA3, FGF14, C1GALT1, ZNF134, ZNF573, CACNA1F, TMEM223, GJA5, FARP2, KCNG1, TTC21B, EIF2B3, ENPEP, RUFY3, ZNF430, ACAA1, INPP5E, TFDP3, MAN2B1, TSPOAP1, TFEB,
USP32, CBLIF, PLA2G6, DTX2P1-UPK3BP1-PMS2P11, APH1A, ODF2, COL2A1, PSME1, PAX4, CRTAM, MAP6D1, AMBRA1, CLCA1, RPS17, PDK1

Low expression (2538):
LOC440792, ADRA2A, PPT1, TGS1, ADSS2, KCNA4, HDDC2, ZNF410, ALG5, SLC25A32, MOB4, CLEC1B, LSAMP, CSF1R, H1-3, UBA3, PWP1, KLHDC8A, GDPD3, TSLIG3A, TDP2, MC3R, CFAP69, PDHX, SNCB,
CPA3, TMEM50B, H4C4, NPTN, KLRG1, BPI, TPSG1, ELP1, PF4, EFCAB6, RAP1GAP, DNAH17, SLC13A3, BRD8, CSNK1G3, TM2D1, SPTBN5, TMEM74B, FBXO34, CLPX, CLP1, TM9SF3, DIABLO, B4GALT3, TAF2,
SMNDC1, TBCC, NSG2, MAEA, PURA, IGHMBP2, CHAT, ATP6V0B, MYCL, NDFIP1, TJAP1, GEMIN6, XCR1, MMP17, ETF1, TMEM8B, TMEM87A, UTP18, RASGRF1, PRPF18, ITPA, SCIN, SRPRB, RBFOX2, HACD3,
ANKRD40, ATRAID, CAB39L, MYL1, GORASP2, TCEAL2, SP3, ATP2A1, RNF139, ATG101, ZFAND6, GRIN2D, ACAT1, YIF1A, C1D, XPNPEP3, PNOC, LEMD3, FOXJ3, BIRC2, YY2, CCDC33, LEFTY1, UBE2K, CRY2,
LYZL6, GPR21, BATF, ARMC1, PRY, CD300C, TRIL, FAM90A1, SLBP, ABCF1, ELSPBP1, NME5, FRMD1, TRPC2, NCF2, IFNAR1, TM4SF5, FOXA2, CELA3A, TSG101, TXNDC9, H2AC4, COQ10B, ZFYVE9, COLEC11,
CDH3, C1orf54, VTN, LILRA6, GOLGA7, GJA4, EIF2B4, TMEM14A, PLVAP, TAS2R9, P2RY2, ACR, ADAM30, ZCWPW1, LOC145678, IL12RB1, RBM34, PCDHA5, CCIN, ARL5A, KIT, NIPA2, CALCB, NR1I3, PLEKHA6,
GZMM, BMI1, SLAMF1, SPARCL1, PPM1E, CHEK2, ADI1, PPP2CB, PTS, DAD1, CNGA1, FBXO21, LAMTOR3, GPBP1L1, SCAMP3, ZDHHC8BP, NUP37, TMEM126B, CNIH1, OTOR, CWF19L1, BMP15, STUB1, IFNA10, TNFRSF11A,
PRPSAP1, STATH, HIGD2A, MS4A1, MAPK6, BAIAP2L2, KDM8, PKDREJ, RAB25, RDH14, PAX1, YTHDF3, SRGAP3, IFNA16, PPP3CB, PLA2G3, IPO7, MRPS28, ZBTB32, CISD1, ZNF778, RASAL1, GLOD4, METTL17, NMUR1,
LCAT, RAB26, TMEM70, BRSK2, GLB1, G6PC2, B3GALT1, GPT, PLSCR2, PEX2, CDC50A, PPCDC, IHH, ISCU, BEST2, COL19A1, CNIH4, DUSP8, TCERG1, RASA2, CA5BP1, ACAP2, FBP1, BRAF, SLC25A23,
HIGD1A, PRG3, MFAP1, CHGB, AMOT, GNPDA1, QPCTL, GTF2E2, GGCT, DEFA6, VPREB3, RRAGB, PVALB, IGKC, DOC2B, KRT3, MED9, SAR1B, BOK, USP14, HRH2, FGD2, SLC10A1, DYNLT1, VEGFD,
FFAR2, DNAJA4, ZNF280B, OR2J3, FEZ2, BFSP1, ART1, MCUR1, TMEM14B, SLC24A2, AMZ2, IFNA17, CDK20, LHX1, CFAP46, PTGIR, LIM2, MTMR12, PCDHGA9, TNNC1, POLR1F, POP7, GPR6, PRRX1, TRIM46,
DEFB126, SLC25A28, CLDN10, GPR173, DPYSL4, SH3BGR, GPR18, DCTN6, PTP4A1, GPR157, VPS41, ICOSLG, IDO1, TRAPPC4, DBH, ZNF74, H4C11, FGF22, RER1, AP3S1, ZNF510, LRP2, FRAS1, RAMP2, CHERP,
PRRC2B, CNOT6, NHP2, SEC24B, GDAP1L1, FAIM2, PGCKA1, VPS4B, DYSF, LDAF1, DLL3, UBE4A, SEC11A, CACFD1, MYO1A, KRT84, CLC, NPFF, CHMP5, SLC25A36, REM1, HOXC5, DLK2, CLDN3, ADAP2,
UBE3B, MPIG6B, GPR132, HAAO, CAMK1G, SEC14L5, MMP20, MCC, PIK3C2B, PMFBP1, OR1A1, STARD3, SPEG, SERPINA5, HCAR3, TCP11, CRELD1, ORMDL2, MOB3B, IL17RB, OR7E47P, ACOT13, NEUROD4, SNX2, DTNB,
STARD13, MED18, B4GALNT1, CYC1, CLPS, WDR19, TRPV2, SLC9A5, FIS1, PENK, MTHFD2, TOB1, FES, MT4, ADCYAP1R1, BICDL1, YWHAQ, MMP8, SUCLG2, NAMPT, COPS2, PUS7, CCT6A, MAPK10, AKR7A2,
ADAM11, TBK1, RFX3, ID2B, MRPS14, GFI1B, SCGB2A2, HAT1, MADD, KIR2DS5, DRICH1, CLEC16A, GFRA3, RYR1, LRRC36, TOM1L2, NOP16, KLHL3, PPP1R8, APOC2, H4C5, ACOX3, MTX2, TBC1D19, NAA80,
CETN1, GCGR, AGRP, RETN, HYAL3, PDK4, ZNF34, CCT6B, BTNL2, BTBD1, H3C10, GPR32, HBD, HMGCR, CTLA4, TMEM161A, PECR, CDH13, SLC35C1, RALA, CDK7, SLC9A8, ITGB1BP1, RAD23B, SLC39A6,
PPP1R17, RNF7, UBE2D2, ALG8, TOP3B, RAB40C, ENTPD6, MMACHC, FDX1, KAZALD1, PLA2G2E, SRP19, ADNP, NGB, GCNT1, TCL1B, MARK1, RBM5, ASNSD1, BMP8A, USP18, RASL11B, MCFD2, LIN7B, SRP9,
CD40LG, CELP, SCAF8, PIM1, RENBP, ATG5, PRP4K, PDCD6IP, NPHS2, GREM2, NBEA, STK25, PIP5K1B, BCO1, ABCA3, LYRM4, LMOD1, ADGRE3, DNASE1, TEP1, E2F6, H2BC7, TMEM53, PIGQ, JOSD1,
MYLIP, RPP40, FNDC11, HERC6, LHB, ARL4A, NPC2, CIDEA, ZNF276, MCPH1, POLM, ARPP19, SLC1A1, TMEM41B, GMEB1, TMEM38B, RNF8, SEC61A1, HPSE, PRR5, A4GALT, SPAST, ABCF3, ISCA1, FGF3,
C1QTNF1, AHCYL2, SLC30A5, ASB6, ISOC1, PDPR, IL17RC, KCTD13, GYPB, CAPN7, PRMT7, FOS, PRKAB2, EHBP1, MFSD1, MCOLN1, GAL, RETSAT, ALDH1L1, PSMC6, AR, MFN1, NUP54, YTHDF2, SLC16A2,
FGF4, CHST1, TIAM2, FABP4, ZFAND1, FXYD6, ZMIZ2, MLH3, SERTAD3, RHOBTB2, ACSL3, PSMD10, PAMR1, AIDA, HIGD1B, SNRNP27, CSH2, A4GNT, ZNF215, MAPKBP1, FAM174B, REXO2, TBL2, MGC4859, PRELID3A,
PSMG1, RNF34, FER, GALK1, TLR2, ZC3H12A, STX7, COL9A2, TRIP4, GLT8D2, HLX, CAMTA2, RAB38, VPS54, XPOT, MC2R, PAX7, ENO3, OR7E156P, MICU2, ACTL6A, IFI6, PDHB, GDI1, PJA1,
AIRIM, PIGL, FANCF, PRDX4, GMPR2, VSIG10, MAOB, STRN3, GTF3C3, FAM50B, LGALS4, ATP7B, OSM, MED21, SNX24, SPCS1, EXOC3, ELF2, LPAR2, MRPL52, FMR1, LOC100507424, PITPNB, RAD52, DNAJC11,
SCRIB, YWHAH, GNA14, DENND5A, PFDN5, ZNF536, RFNG, KLHDC4, LOC155060, LRRC47, DNAJC17, FASTKD3, BIK, PAX9, MKS1, FBXO2, ATP6V1G2, CNNM2, LAPTM4A, SGPL1, ITGA2, JMJD4, RPS4Y1, RAPGEFL1, MRPL46,
TNXB, CCKBR, RPL10L, GUCY2F, HDAC5, DYNC1I2, CFAP74, C5orf22, NECAP1, USP33, PCNP, SLC6A7, CYP26B1, SIAH1, MRPL40, DPM1, C1orf159, APOL6, CLDN16, YIPF5, GRM2, COG4, PUM3, OGFOD3, CLCN6,
RASSF1, TEDC2, MAP3K6, REEP5, LTF, FCMR, ZNF264, RANBP10, EHD4, SELENOF, POP5, MSMO1, UPK1A, KCNC3, NOL7, GRID2, GADD45G, TNFRSF10D, CHORDC1, BAG4, SLC39A14, GCHFR, STXBP3, GNB3, KCNA1,
DNAJA2, LGALS13, SLC30A1, TOP6BL, DYNLL1, EPPK1, PSMB3, EXOC1, PRMT3, GHRHR, ARL8B, SSTR1, AFF4, DHRS2, DMWD, HACD2, IMPA1, CAND1, PSMA3, TBL3, TYW2, CLASP2, CMKLR1, GPN1, PDK2,
ABCG2, ADH5, GNAZ, NDUFB1, EIF1AX, LRRC20, TNKS, EPS15, CALML5, ICMT, NSD3, PWP2, UBE2E1, PANK4, PHF1, SDR39U1, ATP6V1C1, ACP3, THBS3, SLC5A2, CDK3, RAB40AL, YAF2, PRELP, FOXA1,
SLC35A2, SNX6, MAPK1IP1L, PRSS50, IFNGR2, ZNF446, EFR3A, EIF1B, MFAP4, AKR1B10, PPFIA3, TIMM10, INPP5A, C12orf43, OBP2A, ZNF586, GGCX, SP2, NUP133, CYP27B1, MT3, CISH, IFNG, RTN4, NDUFAF1,
CEMIP, RPS8, MBD5, APEH, DSC1, PPP1R2, TMPRSS2, NOC3L, ALX1, SLC12A1, YIPF3, RABEPK, PACSIN3, UCN, PIGG, FBXL15, ZC3H14, ZCCHC8, STYXL1, FSHR, PTPN14, LPL, LOC729164, GPATCH3, FAM234B,
CELSR2, RARS1, EPS15L1, SEH1L, GPATCH2, TXLNG, COL6A3, SGPP1, KLK6, ARF4, TMEM208, HGC6.3, ARL6IP1, SLC25A3, NSUN3, CCDC28A, RNF2, MAP3K20, LBP, SLURP1, KCNA5, DLEU1, MX1, ACSS3, SLC35A1,
SHROOM2, H3C6, UTP11, RABAC1, CPEB1, B3GNT1, ALDH3A1, BCL10, APOH, EMC7, AGPS, RNF14, IFNGR1, VAMP3, SLC33A1, UGT8, KCNJ2, EIF2AK3, U2AF2, GET1, CHRM3, NRBF2, PAOX, GLI3, PIGZ,
NOTCH3, CRBN, ACBD3, SIGLEC1, IFIT2, MTNR1B, ADAM23, LHPP, ZNHIT3, ATP2A2, PLBD1, C11orf24, NOS1, CENPT, ASCC3, MAGEA5P, NEK4, FAM216A, HS2ST1, TMED9, CHSY1, FNDC4, GTF2H5, MKKS, RAB7A,
UBQLN2, STAM, S100A3, FKRP, SPTLC1, CETN3, ASTE1, OLIG2, ARSB, VAX2, CPED1, TAS2R4, AP1M2, ISLR, YRDC, UPK3A, ME3, RETREG2, PTGIS, SSH1, KYAT1, TMEM33, PLEKHF2, RAB36, USP3,
CCNJL, RAB22A, TIPARP, PRPF38B, ATP6V0A1, GMNN, LENEP, BLVRB, KCNMB3, PRKCD, WNT6, IL11, CCL1, RMDN1, AGXT, NFS1, TSNAX, ALDH3A2, ARR3, SERP1, SLC35F6, CTSK, MYBPC3, ANKRD17, SEC61A2,
INTS13, TTLL3, PER3, PRPH2, ACTR10, TM4SF4, FCER1G, WDR4, AMBP, CCDC47, TFB2M, COPS7A, SLN, ACOT9, ICE1, MPPED1, ZBTB25, EMG1, DPP8, HLCS, MMP15, LY6G6C, TRA2A, CBX7, IGFLR1,
AQP2, TFF3, OSBPL8, GOLGA5, TAS2R1, OTUD4, INHBC, GDE1, GNG10, CRMP1, UTP14C, UBA2, HTR1F, PTRH2, LZTFL1, TNIP1, BPHL, ELK3, VPS9D1, DIO3, PHYHIP, UNC50, SHBG, ZZZ3, C1orf50,
LOC79999, RNASEL, AASDHPPT, DCTN4, PSMA2, NR1H3, CGRRF1, HSPA5, CLDN15, GRB7, CHM, OTUB2, BFAR, DENND6B, PRR7, SLC38A12, DLST, MLYCD, TMEM140, CHGA, HDAC4, MAT2B, KCTD2, EEF2KMT, DDX52,
KLF8, KLK12, N4BP1, DNAL4, MFF, AUNIP, NUDCD3, PIK3IP1, SIRT6, GFPT1, SMC6, OBI1, SLC6A15, OLR1, KALRN, LRIG2, GABRA4, CHMP3, MX2, ASAH1, HPF1, PLGRKT, ZNF154, SHCBP1, ERLIN2,
SOAT1, TMEM242, FGFR4, F9, TPPP3, IAPP, CNKSR2, CHST3, ARB2A, IBTK, LPAR3, ARHGEF12, NRAS, SHOX, SLC4A1AP, ATP8B4, MRPS33, TRIM66, B4GALT5, MAN1C1, OR3A3, MXI1, RFX2, DCSTAMP, OPRK1,
ZNF14, LRP10, WDR12, ABHD8, RSL1D1, CLN3, TMEM106B, ZFAND5, FOXG1, EIF4ENIF1, CALM2, DHX29, KPNA2, MORN1, RCN2, GAREM1, SSR1, PSPC1, MAML3, CTC1, FMO2, MSC, CDYL, SNIP1, VPS37A,
ARHGEF9, OR1G1, RNF144A, IGKV3-20, TCFL5, RGSL1, DPF3, CEP72, NUS1P3, SNX29, PDE2A, MTMR8, MAFK, NCALD, SRPRA, HSD17B4, HSD11B2, LYPLA1, RPRD1A, APOA1, ZNF408, SLC5A1, FNDC3A, SEC22A, TOMM20,
PDE8A, ITGA7, GPR176, SP1, SEPTIN8, MICAL1, TMEM39A, IL12A, KCNIP2, EMC9, OXSR1, RBM19, ATP5PB, TFF2, URB1, SMARCD3, TRIM15, MCL1, AGPAT4, FBXO22, ATG2B, TSFM, VWF, ANKRD49, CLDN9,
DNMT3L, ANKMY2, TOMM70, RBMXL2, DNASE1L2, MYH6, KLK11, ADCY6, MRPS35, NAGK, ELL, GPR63, USP2, SCYL3, RRP15, SARAF, KPLCE, HOXA11, LY6G5C, COX5A, SLC5A7, GNE, SREBF1, TMEM120B, KIF5C,
MRPS2, RIC8B, TESK2, FBXO28, PPFIA1, LRPPRC, RAC1, MPG, WBP2, CLDN7, DERA, RAB11A, TNFRSF10B, HCRT, SCN1B, KLHL12, CAST, MMP2, ZNF136, BET1, SLC2A11, HLA-DMA, HHLA1, MUL1, FANCL,
TPK1, ABI1, USP8, INPP5B, KIFBP, PELI1, MYO5C, LINC01587, PIGF, SLC12A6, C1GALT1C1, PTGER1, CORO1C, ATP6V1D, NHERF4, BET1L, MED6, C19orf73, ASPA, UNG, UQCRC1, SLC15A3, ABCE1, BPIFA1, GML,
PNPLA3, RNF103, C21orf91, SPATS2L, UPF3B, PPP2R2A, RTN2, VKORC1, NAA11, CDIP1, ENTPD2, ZNF606, KRT6B, MRPL3, KCNC2, DNAAF11, PORCN, ROR1, MMUT, ATP4A, VCP, NANOG, HOXA2, EHBP1L1, C1R,
POMT2, ANKRD13C-DT, SMARCA5, WAPL, RWDD2A, HTR3B, THUMPD2, P4HA2, EIF4E, TNNI3K, S100P, WARS2, ZNF862, PHKG1, SLC25A40, PSG9, FLJ22184, OR51E2, TRIB1, COQ8A, CC2D2B, GP9, RSPH14, GATA1, DMBT1,
GFRA4, ST7L, ZNF180, OAT, SEC22B, PHOX2B, RBFOX1, NRSN2, SLC35B1, CTNNB1, ATP5PF, HTR1B, FAM8A1, CHRM4, AMH, FAM163A, IDH1, PDE6B, KIZ, GTF2A2, PANX1, NTNG1, KLRK1, INHBB, PHKG2,
HNRNPA3P1, NTAQ1, PAX5, SH3GL3, ZNF593, KLRB1, POLR1C, STC1, SLC25A30, TCN2, MAP2K1, TADA2A, CACNA1H, PDS5B, ZBTB24, FBXW4, OR6A2, CGA, MACIR, FN3K, SURF2, SEMA4F, ZNF500, LAMC1, NKX3-2,
UBE2G1, IL6, NMD3, EGFL7, GDNF, CTNND1, CLBA1, IL21, MTIF2, ECPAS, GTF2H1, SETD4, IVNS1ABP, MARCHF3, DAP, TMOD1, TMED3, MGRN1, PAFAH1B1, SLC9A3, MANF, COPS8, STRA6, RRN3, SC5D,
MST1, RDH16, ANKS1A, SEC14L1, TDG, LINC00574, CYP2C19, GCLC, CCL4, PCMTD2, CD207, CCDC106, SLC61A1, CREB3, CYSLTR2, ABTB2, HECA, MRTFB, NFE2L2, LYRM9, RFPL1S, RNF130, UMPS, HEBP1, PIGN,
HIF1AN, KLHL22, CLCNKB, SUOX, ZNF202, TPRKB, NSMF, SYNE1, CAPZA2, HS3ST3B1, CRHR1, XIAP, RTCA, PARD6A, KLF7, CCNL2, ALAS2, CHUK, PPP6C, UBOX5, FGF8, TMEM115, HOXD11, MAPK9, NCSTN,
KRCC1, TSPAN6, TSPO, AANAT, RGL1, RAB23, SNAP23, ING3, MEAF6, ADAM8, AIPL1, NIT1, VPS26C, MARF1, HLA-DRB1, TBX19, CABP2, SPR, ETV3, XPO4, TECPR2, SIRAL2, EYA4, RRH, ANTXR1,
DENR, HLA-DPB1, PCDH17, PIGC, SLC1A2, BOLA1, CTIF, CCND1, PTPRE, USP15, RNF11, FUBP3, ASNS, TNFRSF4, KRABD4, EVC, CD248, PFKM, PRR3, SERPINB5, PRLH, TTC19, ZNF821, DNAJB9, GPRIN2,
MTMR4, MNT, AREL1, FKBP9, KANSL2, STX6, RAP2A, EXOSC5, APCS, GINS4, KCTD7, TIE1, CUL5, NKX2-8, ESRP1, GCC2, RAB1A, SLK, SYPL1, WNT4, CDC73, HSPA13, THRAP3, CAAP1, KLHDC10,
TTC12, HEXA, CTSV, APOBEC2, ZNF639, DBF4B, MCM3AP, CBL, IRGC, C22orf31, FNDC3B, ZNF219, ZNF146, DHX35, TRIM37, SMS, DIPK2B, PCSK1N, RAB29, ZFTRAF1, CDC42EP2, ROGDI, B4GALT1, DIO1, BTRC,
HSD17B12, ZNF227, RNF121, NPC1, BORCS6, TM9SF1, AKAP11, C3, SYNCRIP, CATSPERZ, TAAR3P, PLA2G10, ADAMTS2, TGFBR1, PRR14L, TMED7, NAA50, ADGRG3, PRO2964, ST3GAL5, ZDHHC17, RUBCN, MRNIP, DPF1, AGPAT3,
LRRK1, MON1B, SEMA4G, RB1CC1, CAMLG, OSBP2, DET1, RRAS2, RBBP5, ARMCX6, CREG1, NCAM1, FAM50A, ABCC9, SMPD2, PIK3C2A, EFHD1, EIF3F, TSPYL1, KCNJ14, CDKN2A-AS1, KCMF1, PCID2, KATNBL1, CACNG1,
ZNF239, CCDC59, LZTS3, TGM3, TRH, CRYGA, SAP30BP, KLHL29, ADRM1, OIP5, TWNK, RNF111, LTN1, SAA4, TMEM143, LYST, CAMTA1, HBB, DCAF17, SLC11A2, RNF141, RNASE6, AP2B1, HLA-DRB6, KIDINS220,
TSSC4, MEX3C, RNASEH2B, CYP27A1, SEPTIN10, CCDC81, PTPRN, ZBTB38, OR10J1, RPP25, TTK, CAMK2A, SPTSSA, IL36R, CRLF3, IL15RA, SLC30A3, VENTX, DEPDC5, COG5, UBE3C, RNF208, CCDC90B, MRPL13, CHMP2B,
NOD1, RNF24, RABGGTB, USP25, PAIP1, IKBKG, FBXO46, MLH1, ZNF592, SDAD1, HDHD3, TAF7L, CST3, ISG20L2, DDX5, GMFB, ARPC1A, SDC3, CRABP2, FAM215A, GHITM, ACTR8, TXNRD3, MTFR1, LSM12,
PIGK, F2, CDIPT, ABCB8, RASA1, GHSR, ELMO2, RFK, ATP6AP2, CRNKL1, UCHL5, TSNAXIP1, MAD2L1BP, NT5DC3, NARS1, DCLRE1A, SAMD4A, DCPH1, PXN, FOXN1, ADRA1B, LAMTOR5, SNX7, CFH, ZNF696,
BAD, GARRE1, SPANXC, FOXI1, AGL, FGGY, PDZD7, CRK, TCTN1, ZNF142, GUCY2D, RYK, GMCL1, FBXL5, TBC1D13, GOLM1, SREK1, TM2D3, RABGGTA, TEX13B, UBP1, KPNA1, PI4K2A, GRTP1, MARCHF2,
ADAM17, DTX3, CKMT2, CTSL, PLA2G4C, MARCHF7, LDLRAP1, HAND2-AS1, FZD8, EXOSC2, FAM168B, NXF3, ACSBG2, PDE1A, PHLDA2, INPP1, AK1, CNTFR, UPP1, H2BC12, INAVA, SNTB2, AGAP1, CYB5R3, CPB1,
CIDEC, TRPM2, KIF16B, CLASP1, TMEM135, HGFAC, PRELID3B, CDK5R2, NCR3, MANBA, HMBS, CDH22, PRCP, TCF12, JAM2, FUCA1, LARP4, METTL4, MSH6, TMEM35A, DUSP13B, TSPAN3, NPPC, PTK2B, ODC1,
FAM114A2, CLCN5, UBE2E3, HRC, CEP83, MSLN, TULP4, LANCL1, PSG6, TCL1A, LORICRIN, SELENBP1, PRDX3, TCF7L2, EML4, NAA16, ZNF143, NCS1, MTCH2, COL17A1, CTSO, CCDC85C, FSCN3, BTBD3, CEP170,
TNFAIP1, WASHC4, PSKH1, AHR, GNS, GSTM4, ANXA4, HEBP2, PPP1R3D, SIRT3, ACP5, CHAC1, STAMBP, ZMPSTE24, PIGR, NOTCH2, HIF1A, RUVBL1, ITGB5, ECT2, NTSR1, RNF185, MCTS1, KLK8, STK16,
TSPYL2, GFER, YME1L1, SPCS3, HBQ1, CMC2, TJP1, DNAJA1, CRYL1, CXCL9, ANXA7, CYP2F1, RXRA, AKIRIN1, YJU2B, ARHGAP17, SCRN1, SAV1, ANXA5, CTNNAL1, TMEM62, CUX1, CD164, MRPS10, TRAK2,
RAPSN, PMS1, VCL, CAPRIN2, TMEM184C, KCTD9, TTLL7, HOMER3, ZNF576, ATP8A2, NCBP2, NMU, EFNA5, BAIAP3, CDC27, IKBKE, ALPI, PAQR3, IFT122, QTMAN, BABAM1, SWAP70, NAE1, NEU3, FAM3C,
ILKAP, UGT2B28, ZSCAN5A, LOC100286895, IFNA8, MOGS, TMEM267, SERINC1, ERF, CTSZ, SRD5A1, RBM48, ETNK2, GATAD1, LIPT1, ADRA2B, MORF4L2, NHERF2, HRK, SOWAHC, SMUG1, ERMAP, CD151, ATP9B, EMC1,
KLHL1, SERTAD2, BACE1, SUCLG1, PTK2, ACVR1, ZNF16, LYSET, TMEM127, TTC38, ITPKA, ATAT1, AZIN1, PCDHB6, DCUN1D2, GSTT2, WNT7A, ZNF8, LEPROT, SPAG9, LINC00115, RPL39, SLC22A5, GOLPH3, EFNB1,
CITED1, SLC9A6, NFU1, FHL3, CUL4A, FHIP2B, HINFP, MICAL3, CPD, CEP164, PLIN1, ATP5MC3, CHIC2, TRA2B, QDPR, EPB41L5, GPR31, ATG7, MC5R, PCDHGA10, SSBP1, PXDC1, PPCS, SNF8, TRAPPC12,
MORF4L1, GALNT11, BRCC3, ARHGAP10, PRDM5, HLTF, IFNB1, IPO8, EEF1AKMT3, ART4, NUP98, NECAB2, MLXIP, LIMA1, STXBP6, IFT56, CASP10, SARS2, ZNRD2, ZNF324, THAP10, EGR1, SLC17A7, PIGV, SPRED2,
MRPL11, CAPN5, ITPRID2, NDUFA8, MAGEL2, C6orf120, CAVIN2, PRSS3, IL2RB, PLAGL2, CSDE1, APEX2, PNMT, TAB1, FLRT1, MIER2, CDC40, LRCH3, SPON2, UBE2B, BNIP1, WASL, PRPH, CTTN, F10,
PLEKHA5, SLC52A2, CREB3L2, NGRN, TRPM4, NINL, CACNB1, PLEKHH3, STAC, RERE, FAAP100, AMDHD2, EXT2, RAB21, SLC20A2, ZNF337, LRFN3, WDR74, SLC5A4, COA3, YTHDC2, DIO2, EIF2AK2, GREB1L, SLC22A4,
TECTA, ARL1, ZER1, TSC22D1, ADAMTS7, APRT, RGS11, RDH8, GNG3, PDCD10, SERPINB6, KLF10, KDELR2, ELK4, CLDN11, CRY1, SEPTIN2, SNTA1, CEBPG, DTX2, MID2, BMPR1A, UEVLD, PCBP3, SLC2A9,
VEZF1, FOXD2, RHOT2, GSPT1, ASAP2, SKIC8, METRN, SLC66A2, STK17A, CETN2, USO1, MTPAP, ERCC6L, NTSR2, CBLB, CSPG5, LIAS, POP4, BUD23, A2M, ZC3H15, AMT, FBXO9, TMEM147, UBXN8,
KIF26B, NMBR, CYP2W1, CAMP, GSAP, UNC93B1, NALF2, TRAF3, NAA60, LNPEP, MEGF6, BDKRB2, KPNA4, GPC4, SOD2, ZNF473, KDELR1, LMBRD1, MSL3, NR2F6, PARP3, UBFD1, GBX1, RPS18, C2orf42,
TASOR2, RPS6KA3, WDR3, GPR87, PPP4R1, BBS9, H2AC18, RAB15, OSTM1, RSL24D1, WARS1, PRKAR1A, STX3, DDAH1, AGTPBP1, TBCE, PARP11, DUSP9, MAN2C1, STX1A, SHQ1, RAB35, PTPN12, TWF1, SEPHS2,
CYP51A1, FSTL3, TAF7, MKLN1, PERP, PRR15L, RAI1, MPV17, DOT1L, SSTR5, ASIC3, TMX2, NEU1, ARID3A, TAF11, NFKBIE, PHKA1, FLNC, CYFIP1, SLC27A3, FAM76A, OSGEPL1, PFN2, SENP5, CASP8,
ECE2, NPHP4, SIRT7, PALB2, UQCRC2, CAMKV, TRIM32, C3orf52, NDUFS2, BBX, LOC81691, DNAI1, GSDME, C10orf88, TRMT1L, KIAA0513, NFYB, LRIF1, SLC17A3, CETP, CCDC82, TEFM, HDAC11, TMCO1, PPP3CA,
RAB14, SPP2, MOSPD2, IL36G, MINPP1, FAM186A, FBXO42, DDX51, SCAMP5, FAM53C, TAX1BP3, FKBPL, RPL37, ACP6, ZBTB44, CSAD, ARNT2, MAP3K3, APMAP, SAYSD1, CIAO2B, TNFSF13, PEX13, SNAPC2, OR10C1,
XAB2, VIPAS39, ELOVL1, CEBPZ, LIPA, C1QBP, ZNF75D, MFAP2, OCA2, HMG20A, CDH16, ESS2, LITAF, MEIS2, GSN, OXT, ACOX2, PPIEL, GNLY, PLCB3, GABPA, CLCA4, RAB11FIP2, DZANK1, ARHGEF17,
PRR5L, AGO2, UPK2, HOXD10, NDUFA13, STARD8, DEPTOR, GCNT2, GPATCH2L, TNFSF18, ARPC3, AXIN1, DEK, SRP72, PCGF2, SRGAP2, ZBED4, G6PC3, DYM, NACC2, TCF7L1, PLP2, IL13RA1, AKAP12, PNMA8A,
ATP6V0C, NDUFB6, NR1D2, RACK1, RTL8A, INPP4B, OR3A2, PPID, QTRT1, EMC2, SPART, TBC1D2B, ICAM5, STAP2, GCLM, ENTPD4, GIP, FBP2, DYNLT3, GORASP1, ELF4, PPIC, ERBB2, RNPEP, ATP12A,
ABCF2, ZMYM1, RAB30, SPRING1, COXFA4, SLC26A2, GAA, INSM1, NCBP3, MKRN1, IFIT3, PHF8, CSTF3, CHRNG, H2AC14, ACTR3, C6orf62, NDUFA5, TBC1D9, SLC16A8, VASH2, ZFHX3, EPHB3, PKNOX2, NEK2,
MAP3K5, LONRF3, MAGEA4, CRELD2, SGTA, PJA2, ZDHHC3, VIPR2, ELOC, ULBP2, DGKQ, MAST3, HSD17B14, TTC17, KIF13B, THRB, CXADR, ANTKMT, ID2, PSMD12, ZW10, TBC1D8B, TRMT61B, ZNF324B, ZXDC,
EIF4A2, FBXO3, CES1, GPD1L, CTDSP2, CLDN6, SLCO1B3, ATN1, NRTN, LYPD3, ZBED8, GYG1, LOC100506571, REN, KANK1, MRPL42, SPHK2, OSBPL1A, REG1B, DEFA4, RPS6KC1, GTF2H4, GON4L, DNPH1, OSGEP,
TRIP11, MAP3K4, KHK, MAPK4, SIDT2, SMTN, PEX11B, SEPTIN11, METTL1, RHCE, TLX3, TKFC, CHRNA4, ABHD14A, SLC25A24, ARHGEF3, VOPP1, ALAS1, MRPS7, ZDHHC4, PTPRK, ZNF692, CBR3, G3BP2, UBE2V2,
CLIP4, BECN1, RHBG, ARMH3, FZD6, POLE2, EPS8, NETO2, CD59, DDR2, CCNA1, VAPB, GALR2, PSRC1, ARRB1, FNBP1L, ATP6V0D1, INPP5F, TLCD3A, RAPGEF2, NME3, SMURF2, PLEKHA4, KCTD15, DPY19L4,
UBE2Z, NAALADL1, ATAD2B, BICRAL, HBEGF, EDN1, LMF2, ADAMTS6, NEK11, OCRL, RGS7, KIF17, PASK, NELFA, RAP1B, WASF1, DIAPH2-AS1, MYBPC2, TPST1, NEDD4L, VEGFA, MGST3, USP22, JAG2, APTX,
MYO16, LMAN2, SLC7A4, ACKR3, POGLUT1, CD63, RDH5, RHOB, CEBPA, GTF2IRD1, TOMM34, PRKCI, USP27X, SEZ6L, CDH5, PSMC2, IGF2BP2, RASSF2, ZCCHC4, TP53BP2, STRAP, TULP1, NAP1L2, CENPQ, SORD,
RAB17, FZD7, FLNB, APP, ITGAV, JAG1, CYB5A, ANAPC2, POU4F1, SAT1, SH3BP4, LALBA, FOXN2, ZCCHC24, ADK, YKT6, MC4R, MGAT2, ERMP1, POGLUT2, AOC2, RAB13, GGNBP2, GALNT7, TMCO6,
HOXB7, UAP1, MRM1, SCG5, TRAIP, SOCS5, TBC1D16, CBR1, KLF15, HSPA9, MYOM2, U2SURP, LHX2, LINC01565, MAPK1, MAP3K9, SLC45A2, TUFT1, GNG12, GAL3ST1, MECOM, OR7C2, ZIC4, PON2, LLGL2,
ADGRE2, PLEKHA1, TRIM45, RDX, PIP4K2C, HPN, ZBTB18, SIL1, MYL3, PRSS2, CACNA1B, NAPA, PALS2, LCMT1, URB2, CADPS2, NIT2, TIMCC, ADO, NLK, NARS2, ST3GAL1, CKAP4, NOC4L, RNASE4,
SLC35D1, KLHL18, WDR25, TPBG, OGDH, CYTH3, RPAP3, CFD, ABCB7, ZKSCAN7, RUFY1, SERPINE2, DHX40, MORC2, GIPC2, ZDHHC18, DERL1, DBI, POLI, CCL13, PPP1R26, DSTN, SRSF8, FAM114A1, HBS1L,
OLFML2A, PHTF1, SERPINH1, GPR15, MAFB, PSMD1, PPM1D, CYCS, NPM1, TMED2, MXD4, LINC00312, DRC3, MYOT, PPIL2, CBR4, EPHX2, PLS3, LIN7C, LRRC49, AURKC, YAP1, USH1C, ETHE1, MAP2,
ALDH9A1, TNFAIP2, DYNC2I1, YES1, AAMP, GNB1L, STAT2, PON3, EIF3J, GRIN2A, TRAPPC11, EYA2, PIDD1, PDSS2, ST13, PLAA, APLP1, GLDC, SGSH, TGM2, OSBP, S100A13, CXXC4, FCGR1BP, ADTRP,
GPR137B, PGRMC1, MFSD12, PTCD3, MPHOSPH8, ALCAM, CD81, ZCCHC14, IFT46, WDTC1, MRPL15, MAGEF1, PBK, WDR11, SGCB, PYY, PPP3R1, SLPI, CLK4, SURF1, CDCP1, LOC100130741, TMEM121, GFUS, EFHC1,
ODAD2, FASTKD5, ETNK1, MIS12, UBE2D4, HAUS3, KDM7A, HLA-DQB2, CDK2AP1, PDLIM5, BACE2, APBB1, EOGT
